Organism: Danio rerio
Source: Alliance of Genome Resources disease annotations
Evidence codes: IEA electronic annotation

Associated genes (4):
- bcl2a (BCL2 apoptosis regulator a): marker via orthology, IEA based on Bcl2 (Rno)
- f13a1a.1 (coagulation factor XIII A chain a, tandem duplicate 1): implicated via orthology, IEA based on F13A1 (Hsa)
- mdm2 (MDM2 proto-oncogene): marker via orthology, IEA based on Mdm2 (Rno)
- f13a1b (coagulation factor XIII A chain b): implicated via orthology, IEA based on F13A1 (Hsa)

Disease: priapism
A peripheral vascular disease characterized by blood trapped in the penis that is unable to drain.
Identifier: DOID:9286
Synonyms: mentulagra; priapisms
Parent terms: is a penile disease; is a peripheral vascular disease
